Gene list: hypermethioninemia
Species: Homo sapiens
Database: Harmonizome dataset DISEASES Text-mining Gene-Disease Association Evidence Scores
Description: An amino acid metabolic disorder that involves an excess of the amino acid methionine, in the blood. This condition can occur when methionine is not broken down properly in the body. (Human Disease Ontology, DOID_0050544)
Set type: disease
Association: gene-disease associations from automated text-mining of biomedical literature
Measurement: association by text-mining

Genes (32):
MAT1A, AHCY, CBS, CTH, MAT2A, SLC6A19, FTCD, PCP2, SUOX, GNMT, ACADVL, ACADS, BHMT, ASNS, SLC25A13, MRI1, FAH, ATP11A, ADK, FBP1, XDH, ASS1, MARS1, CAT, CSN1S1,
PAH, TRIM37, MTR, FLNA, MMD, DNAH8, PPY
